InterPro Predicted Protein Domain Annotations
Organism: Homo sapiens
Source: Harmonizome
Protein domains predicted for gene products based on sequence similarity to known domain signatures

Peptidyl-tRNA hydrolase, PTH2: PTRH2, PTRHD1
Cysteine/serine-rich nuclear protein family: CSRNP1, CSRNP2, CSRNP3
Transcriptional repressor SCRATCH 1/2: SCRT1, SCRT2
Tumour necrosis factor receptor 27: EDA2R
Rad21/Rec8-like protein, C-terminal, eukaryotic: RAD21, RAD21L1, REC8
Transketolase binding site: TKT, TKTL1
Autophagy-related protein 2: ATG2A, ATG2B
WAP four-disulfide core domain protein 13: WFDC13
Myosin light chain kinase-related: DAPK1, DAPK2, DAPK3, MYLK, NEXN
Hedgehog/Intein (Hint) domain: ATXN1L, DHH, IHH, SHH
ATPase inhibitor, IATP, mitochondria: ATP5IF1
Calcium homeostasis modulator protein 2: CALHM2
Fumarate reductase/succinate dehydrogenase flavoprotein-like, C-terminal: SDHA
Peroxisome biogenesis factor 1, alpha/beta: PEX1
Neurolysin/Thimet oligopeptidase, N-terminal: MIPEP, NLN, THOP1
DNA-directed DNA polymerase, family B, exonuclease domain: POLA1, POLD1, POLE, REV3L
SWR1-complex protein 5/Craniofacial development protein: CFDP1
Domain of unknown function DUF4461: TCAIM
Serum albumin, conserved site: AFM, AFP, ALB, GC
NADH:ubiquinone oxidoreductase, chain 4, N-terminal: MT-ND4
Prostaglandin F receptor: PTGFR
U3 small nucleolar RNA-associated protein 10: HEATR1
Hematopoietic lineage cell-specific protein: HCLS1
GTP-binding protein Rad: RRAD
Pyruvate kinase, barrel: PKLR, PKM
DHBP synthase RibB-like alpha/beta domain: YRDC
Insulin: INS, INS-IGF2
P-type ATPase, subfamily IIA, PMR1-type: ATP2C1, ATP2C2
Interleukin-1 receptor antagonist protein: IL1RN
CAP, conserved site, N-terminal: CAP1, CAP2
